Set: atrioventricular canal development
Species: Homo sapiens
Database: Harmonizome dataset GO Biological Process Annotations 2015
Description: The progression of the atrioventricular canal over time, from its formation to the mature structure. The atrioventricular canal is the part of the heart connecting the atrium to the cardiac ventricle. (Gene Ontology, GO_0036302)
Link: http://amigo.geneontology.org/amigo/term/GO:0036302
Set type: biological process

Genes (7):
- FOXN4 (forkhead box N4)
- GATA4 (GATA binding protein 4)
- HAS2 (hyaluronan synthase 2)
- PTPN11 (protein tyrosine phosphatase non-receptor type 11)
- RBPJ (recombination signal binding protein for immunoglobulin kappa J region)
- SMAD4 (SMAD family member 4)
- TBX2 (T-box transcription factor 2)
